myotome development
Danio rerio, Gene Ontology annotations

The progression of the myotome over time, from its formation to the mature structure. The myotome is the portion of the somite that will give rise to muscle.

Identifier: GO:0061055
Parent terms: is a animal gross anatomical part developmental process; part of somite development
Aspect: biological process
Evidence codes: IGI genetic interaction; IMP mutant phenotype

Genes annotated directly (5):
- naa15a (N-alpha-acetyltransferase 15, NatA auxiliary subunit a): acts upstream of or within, IMP PMID:30502388
- trip4 (thyroid hormone receptor interactor 4): acts upstream of or within, IMP PMID:26924529
- naa15b (N-alpha-acetyltransferase 15, NatA auxiliary subunit b): acts upstream of or within, IMP PMID:30502388
- pxna (paxillin a): acts upstream of or within, IGI with ZFIN:ZDB-GENO-170728-2 PMID:28315297
- pxnb (paxillin b): acts upstream of or within, IGI with ZFIN:ZDB-GENO-170728-2 PMID:28315297
